# atrioventricular block

Organism: Homo sapiens
Source: Harmonizome dataset DISEASES Text-mining Gene-Disease Association Evidence Scores
Set type: disease
Association: gene-disease associations from automated text-mining of biomedical literature
Measurement: association by text-mining

A heart conduction disease that is characterized by the impairment of the conduction between the atria and ventricles of the heart. (Human Disease Ontology, DOID_0050820)

Genes (130):
CA5B, TRIM21, RO60, SCN5A, SSB, KCNQ1, LMNA, HCN4, KCNH2, COLQ, BLVRA, KCNE2, SCN4B, KCNE1, HCN2, TBX5, CACNA1G, SNRNP70, NLE1, GJA5, HLA-DRB1, ERV3-1, NKX2-5, MYH6, KCNC1,
PTP4A1, ITGB1BP2, ARHGAP24, CALR, PIK3C2A, GJA1, NPPA, EMD, ACE, TNNT2, IGLV3-9, KCND3, TPTE, KCNJ8, ADO, ALDH4A1, CAVIN2, DNAH8, RLN2, PLAT, CACNA1C, FBXL15, NODAL, SH3BP5, RRAD,
DTNA, PLN, DMD, BCHE, SLC6A15, RND3, CHM, SLC35B2, SCN3A, RYR2, ADGRL4, CRYAB, TGFB1, BIN2, TRPM4, IGLV2-8, CILK1, TIMELESS, SCN8A, TFAP2B, PKP2, CFD, HLA-DQA1, TNNI3, GATA4,
TERF2, NPPB, LAMP2, AADACL3, CYP27B1, PSAT1, IGLV5-52, IGLV3-10, ANXA6, CSRP3, ZP3, IARS1, ADRB1, CRP, NGF, FDX1, GJC1, SLC50A1, KCNA4, EVC, SIX2, NKX6-2, APOH, TBX3, EHF,
RNF112, ACOT13, LSS, CALM3, CALM2, PPT1, FHL2, CALM1, GRHL1, BBOX1, MGAM, MAP9, HLA-DOB, CXADR, MYL2, KCNJ12, ZNF185, ACHE, BTNL2, SLC4A4, ADORA2A, TLR7, TRPM7, SPIC, JMJD6,
ENPEP, OR10R2, IGLV7-43, AMY2A, ABCC8
